cohesin unloader activity
Danio rerio, Gene Ontology annotations

Facilitating a conformational change to unload a cohesin complex from sister chromatids.

Identifier: GO:0140670
Synonyms: cohesin unloading activity
Parent terms: is a catalytic activity, acting on DNA
Aspect: molecular function
Evidence codes: IBA biological aspect of ancestor

Genes annotated directly (2):
- pds5a (PDS5 cohesin associated factor A): enables, IBA
- pds5b (PDS5 cohesin associated factor B): enables, IBA
